# large cell carcinoma

Organism: Xenopus tropicalis
Source: Alliance of Genome Resources disease annotations
Evidence codes: IEA electronic annotation

A carcinoma that is composed of large, monotonous rounded or overtly polygonal-shaped cells with abundant cytoplasm.

Associated genes (3):
- prkca (protein kinase C, alpha): implicated via orthology, IEA based on PRKCA (Hsa)
- met (MET proto-oncogene, receptor tyrosine kinase): implicated via orthology, IEA based on MET (Hsa)
- strap (serine/threonine kinase receptor associated protein): implicated via orthology, IEA based on STRAP (Hsa)

Further genes annotated to more specific terms (3):
slc7a5, ptpn13, chrna5

Identifier: DOID:4552
Synonyms: large cell carcinomas
Parent terms: is a carcinoma
Child terms with annotated genes: large cell neuroendocrine carcinoma (1); lung large cell carcinoma (3)
